GO term: cellular response to oxidative stress
Species: Bos taurus
Database: Gene Ontology annotations
Description: Any process that results in a change in state or activity of a cell (in terms of movement, secretion, enzyme production, gene expression, etc.) as a result of oxidative stress, a state often resulting from exposure to high levels of reactive oxygen species, e.g. superoxide anions, hydrogen peroxide (H2O2), and hydroxyl radicals.
Identifier: GO:0034599
Parent terms: is a response to oxidative stress; is a cellular response to chemical stress
Child terms with annotated genes: cellular response to reactive oxygen species (62); cellular response to hydroperoxide (4); oxidative stress-induced premature senescence (2)
Aspect: biological process
Evidence codes: IBA biological aspect of ancestor; IDA direct assay; IEA electronic annotation; ISS sequence or structural similarity

Genes annotated directly (5):
- GPX1 (glutathione peroxidase 1): involved in, IDA PMID:23507046; IBA; IEA
- NFE2L1 (NFE2 like bZIP transcription factor 1): involved in, ISS PMID:10601325; ISS PMID:11342101; ISS PMID:20385086
- NFE2L2 (NFE2 like bZIP transcription factor 2): involved in, IEA; ISS; IBA
- PRDX5 (peroxiredoxin 5): involved in, IEA; IBA
- PRR5L (proline rich 5 like): involved in, IEA; ISS

Genes annotated directly: involved in, IEA (32):
- PRKD1 (protein kinase D1)
- PNPT1 (polyribonucleotide nucleotidyltransferase 1)
- PRDX3 (peroxiredoxin 3)
- LONP1 (lon peptidase 1, mitochondrial)
- RAD52 (RAD52 homolog, DNA repair protein)
- SIRT2 (sirtuin 2)
- STK24 (serine/threonine kinase 24)
- MT3 (metallothionein 3)
- EIF2S1 (eukaryotic translation initiation factor 2 subunit alpha)
- HIF1A (hypoxia inducible factor 1 subunit alpha)
- NQO1 (NAD(P)H quinone dehydrogenase 1)
- EDNRA (endothelin receptor type A)
- LRRK2 (leucine rich repeat kinase 2)
- STX2 (syntaxin 2)
- ABL2 (ABL proto-oncogene 2, non-receptor tyrosine kinase)
- ABL1 (ABL proto-oncogene 1, non-receptor tyrosine kinase)
- PHKG1 (phosphorylase kinase catalytic subunit gamma 1)
- SLC4A11 (solute carrier family 4 member 11)
- ETV5 (ETS variant transcription factor 5)
- SETX (senataxin)
- SNCA (synuclein alpha)
- ATP13A2 (ATPase cation transporting 13A2)
- HTRA2 (HtrA serine peptidase 2)
- ZC3H12A (zinc finger CCCH-type containing 12A)
- G6PD (glucose-6-phosphate dehydrogenase)
- PRDX2 (peroxiredoxin 2)
- TMEM161A (transmembrane protein 161A)
- ATF2 (activating transcription factor 2)
- FOXO3 (forkhead box O3)
- SLC25A24 (solute carrier family 25 member 24)
- CUL3 (cullin 3)
- STK26 (serine/threonine kinase 26)

Genes annotated directly: involved in, IBA (8):
- GPX7 (glutathione peroxidase 7)
- GPX5 (glutathione peroxidase 5)
- GSR (glutathione-disulfide reductase)
- GPX4 (glutathione peroxidase 4)
- FANCC (FA complementation group C)
- GPX8 (glutathione peroxidase 8 (putative))
- MSRA (methionine sulfoxide reductase A)
- GPX3 (glutathione peroxidase 3)

Genes annotated directly: involved in, ISS (7):
- PYROXD1 (pyridine nucleotide-disulphide oxidoreductase domain 1)
- FOXO1 (forkhead box O1)
- PPARGC1A (PPARG coactivator 1 alpha)
- PPIA (peptidylprolyl isomerase A)
- SESN2 (sestrin 2)
- ATF4 (activating transcription factor 4)
- SOD2 (superoxide dismutase 2)

Genes annotated directly: involved in, ISS; IEA (4):
BRF2, PARK7, PYCR1, PYCR2

Further genes annotated to more specific terms (55):
A0AAF6YHR7, A0AAF6YN83, ADPRS, AMBP, ANKZF1, APOA4, AQP1, CCS, CRYGD, CYGB, CYP1B1, DAPK1, ECT2, EDN1, ERCC6L2, F1MNQ4, FABP1, FER, FOS, HDAC6, IL6, MAPK13, MAPK7, MB, MGST1,
MMP3, NET1, OGG1, OSER1, PDK2, PEX12, PEX5, PJVK, PLA2R1, PLEKHA1, PPEF2, PPIF, PRDX1, PRKCD, RELA, RHOB, RIPK1, RIPK3, ROMO1, SIRT1, SOD1, SOD3, SRC, TET1, TNFAIP3,
TRPA1, TRPM2, UCP1, WNT16, ZNF580
